Organism: Homo sapiens
Source: Harmonizome dataset HMDB Metabolites of Enzymes
Set type: metabolite
Association: protein-metabolite associations by manual literature curation
Measurement: association by literature curation

Genes (59):
- ABCA7 (ATP binding cassette subfamily A member 7)
- ACER1 (alkaline ceramidase 1)
- ACER2 (alkaline ceramidase 2)
- ASAH1 (N-acylsphingosine amidohydrolase 1)
- ASAH2 (N-acylsphingosine amidohydrolase 2)
- ASAH2B (N-acylsphingosine amidohydrolase 2B)
- B3GALT5 (beta-1,3-galactosyltransferase 5)
- B3GNT5 (UDP-GlcNAc:betaGal beta-1,3-N-acetylglucosaminyltransferase 5)
- CD1A (CD1a molecule)
- CD1B (CD1b molecule)
- CD1C (CD1c molecule)
- CD1D (CD1d molecule)
- CD1E (CD1e molecule)
- CERS1 (ceramide synthase 1)
- CERS5 (ceramide synthase 5)
- CERT1 (ceramide transporter 1)
- CPTP (ceramide-1-phosphate transfer protein)
- ENPP7 (ectonucleotide pyrophosphatase/phosphodiesterase 7)
- GAL3ST1 (galactose-3-O-sulfotransferase 1)
- GALC (galactosylceramidase)
- GBA1 (glucosylceramidase beta 1)
- GBA2 (glucosylceramidase beta 2)
- GBGT1 (globoside alpha-1,3-N-acetylgalactosaminyltransferase 1 (FORS blood group))
- GLA (galactosidase alpha)
- GLTP (glycolipid transfer protein)
- GLTPD2 (glycolipid transfer protein domain containing 2)
- GM2A (ganglioside GM2 activator)
- GPAA1 (glycosylphosphatidylinositol anchor attachment 1)
- KLRB1 (killer cell lectin like receptor B1)
- LBP (lipopolysaccharide binding protein)
- NPC2 (NPC intracellular cholesterol transporter 2)
- PIGA (phosphatidylinositol glycan anchor biosynthesis class A)
- PIGB (phosphatidylinositol glycan anchor biosynthesis class B)
- PIGC (phosphatidylinositol glycan anchor biosynthesis class C)
- PIGF (phosphatidylinositol glycan anchor biosynthesis class F)
- PIGG (phosphatidylinositol glycan anchor biosynthesis class G (EMM blood group))
- PIGH (phosphatidylinositol glycan anchor biosynthesis class H)
- PIGK (phosphatidylinositol glycan anchor biosynthesis class K)
- PIGL (phosphatidylinositol glycan anchor biosynthesis class L)
- PIGM (phosphatidylinositol glycan anchor biosynthesis class M)
- PIGN (phosphatidylinositol glycan anchor biosynthesis class N)
- PIGO (phosphatidylinositol glycan anchor biosynthesis class O)
- PIGP (phosphatidylinositol glycan anchor biosynthesis class P)
- PIGQ (phosphatidylinositol glycan anchor biosynthesis class Q)
- PIGS (phosphatidylinositol glycan anchor biosynthesis class S)
- PIGT (phosphatidylinositol glycan anchor biosynthesis class T)
- PIGU (phosphatidylinositol glycan anchor biosynthesis class U)
- PIGV (phosphatidylinositol glycan anchor biosynthesis class V)
- PIGW (phosphatidylinositol glycan anchor biosynthesis class W)
- PIGX (phosphatidylinositol glycan anchor biosynthesis class X)
- PIGY (phosphatidylinositol glycan anchor biosynthesis class Y)
- PIGZ (phosphatidylinositol glycan anchor biosynthesis class Z (Gwada blood group))
- PLEKHA8 (pleckstrin homology domain containing A8)
- PLEKHA8P1 (pleckstrin homology domain containing A8 pseudogene 1)
- SMPD1 (sphingomyelin phosphodiesterase 1)
- SMPD2 (sphingomyelin phosphodiesterase 2)
- SMPD3 (sphingomyelin phosphodiesterase 3)
- SMPD4 (sphingomyelin phosphodiesterase 4)
- UGCG (UDP-glucose ceramide glucosyltransferase)

Gene set: Galabiosylceramide (d18:1/18:0)
Link: http://www.hmdb.ca/metabolites/HMDB04834
